Organism: Homo sapiens
Source: miEAA, miRPathDB GO Biological process mature

microRNAs (1):
hsa-miR-26a-5p

microRNA set: positive regulation of complement activation
